Organism: Homo sapiens
Source: DisGeNET, curated associations
Class: Neoplastic Process

Associated genes (12):
- CCND1 (cyclin D1): score 0.30; CTD; 1 papers
- CDKN1A (cyclin dependent kinase inhibitor 1A): score 0.30; CTD; 1 papers
- NQO1 (NAD(P)H quinone dehydrogenase 1): score 0.30; CTD; 1 papers
- EGFR (epidermal growth factor receptor): score 0.30; CTD; 1 papers
- ERBB2 (erb-b2 receptor tyrosine kinase 2): score 0.30; CTD; 1 papers
- HRAS (HRas proto-oncogene, GTPase): score 0.30; CTD; 1 papers
- ODC1 (ornithine decarboxylase 1): score 0.30; CTD; 1 papers
- PTGS2 (prostaglandin-endoperoxide synthase 2): score 0.30; CTD; 2 papers
- SOD2 (superoxide dismutase 2): score 0.30; CTD; 1 papers
- SPRR1A (small proline rich protein 1A): score 0.30; CTD; 1 papers
- TGFA (transforming growth factor alpha): score 0.30; CTD; 1 papers
- TGFB1 (transforming growth factor beta 1): score 0.30; CTD; 1 papers

Disease: Papilloma, Squamous Cell
UMLS: C0205874
